microRNA set: Cux2
Species: Mus musculus
Database: miEAA, miRTarBase mature

microRNAs (2):
- mmu-miR-190a-5p
- mmu-miR-541-5p
